Organism: Danio rerio
Source: ZFIN single-gene phenotypes, by affected structure or process
Aspect: biological process

Genes whose perturbation gives this phenotype (2):
- yy1a (YY1 transcription factor a): (disrupted) WT + MO1-yy1a ZDB-PUB-160301-1
- jmjd6 (jumonji domain containing 6, arginine demethylase and lysine hydroxylase): (arrested) WT + MO2-jmjd6 ZDB-PUB-041008-11

Phenotype: apoptotic cell clearance
The recognition and removal of an apoptotic cell by a neighboring cell or by a phagocyte.
Identifier: GO:0043277
Synonyms: apoptotic cell removal; efferocytosis; programmed cell clearance
Parent terms: is a phagocytosis
Child terms with annotated genes: engulfment of apoptotic cell (1)
